Set: Carcinoma testes
Species: Homo sapiens
Database: Enrichr library DisGeNET
Set type: genes associated with a disease
Resource: https://www.disgenet.org

Genes (36):
- ABCB1 (ATP binding cassette subfamily B member 1)
- AKR1E2 (aldo-keto reductase family 1 member E2)
- ATF7IP (activating transcription factor 7 interacting protein)
- BAK1 (BCL2 antagonist/killer 1)
- BCL2 (BCL2 apoptosis regulator)
- CENPE (centromere protein E)
- CLPTM1L (CLPTM1 like)
- DDX1 (DEAD-box helicase 1)
- DIABLO (diablo IAP-binding mitochondrial protein)
- DMRT1 (doublesex and mab-3 related transcription factor 1)
- DMRT3 (doublesex and mab-3 related transcription factor 3)
- HPGDS (hematopoietic prostaglandin D synthase)
- IGHV1-12 (immunoglobulin heavy variable 1-12 (pseudogene))
- ITGA4 (integrin subunit alpha 4)
- ITPR3 (inositol 1,4,5-trisphosphate receptor type 3)
- KITLG (KIT ligand)
- LINC00336 (long independently transcribed non-coding RNA 336)
- MAD1L1 (mitotic arrest deficient 1 like 1)
- MCM3AP (minichromosome maintenance complex component 3 associated protein)
- MDM2 (MDM2 proto-oncogene)
- NANOG (Nanog homeobox)
- PCDH11X (protocadherin 11 X-linked)
- PITX1 (paired like homeodomain 1)
- PPM1E (protein phosphatase, Mg2+/Mn2+ dependent 1E)
- PRDM14 (PR/SET domain 14)
- RFWD3 (ring finger and WD repeat domain 3)
- SEPTIN4-AS1 (SEPTIN4 antisense RNA 1)
- SLC25A44 (solute carrier family 25 member 44)
- SPRY4-AS1 (SPRY4 antisense RNA 1)
- STAR (steroidogenic acute regulatory protein)
- TBC1D9 (TBC1 domain family member 9)
- TERT (telomerase reverse transcriptase)
- TEX14 (testis expressed 14, intercellular bridge forming factor)
- TP53 (tumor protein p53)
- UCK2 (uridine-cytidine kinase 2)
- XIAP (X-linked inhibitor of apoptosis)
